# thymidine phosphorylase activity

Organism: Caenorhabditis elegans
Source: Gene Ontology annotations
Aspect: molecular function
Evidence codes: IDA direct assay; IEA electronic annotation

Catalysis of the reaction: thymidine + phosphate = thymine + 2-deoxy-D-ribose 1-phosphate.

Genes annotated directly (1):
- upp-1 (Uridine and thymidine phosphorylase): enables, IDA PMID:19645718; IEA

Identifier: GO:0009032
Parent terms: is a pyrimidine-nucleoside phosphorylase activity
